# immunological synapse formation

Organism: Homo sapiens
Source: Harmonizome dataset GO Biological Process Annotations 2025
Set type: biological process
Association: gene-biological process associations from curated gene annotations
Measurement: association by literature curation

The formation of an area of close contact between a lymphocyte (T-, B-, or natural killer cell) and a target cell through the clustering of particular signaling and adhesion molecules and their associated membrane rafts on both the lymphocyte and target cell, which facilitates activation of the lymphocyte, transfer of membrane from the target cell to the lymphocyte, and in some situations killing of the target cell through release of secretory granules and/or death-pathway ligand-receptor interaction. (Gene Ontology, GO_0001771)

Genes (8):
- CCL19 (C-C motif chemokine ligand 19)
- CCL21 (C-C motif chemokine ligand 21)
- CCR7 (C-C motif chemokine receptor 7)
- CD6 (CD6 molecule)
- CD81 (CD81 molecule)
- CORO1A (coronin 1A)
- MSN (moesin)
- ZNF395 (zinc finger protein 395)

Link: http://amigo.geneontology.org/amigo/term/GO:0001771
